Organism: Homo sapiens
Source: Enrichr library Rare Diseases GeneRIF ARCHS4 Predictions
Set type: genes associated with a disease
Resource: https://www.ncbi.nlm.nih.gov/gene/about-generif

Genes (200):
NECTIN2, PRKCSH, MLEC, NUP205, HDLBP, KDM1A, PRPF8, PRC1, VCP, BLTP2, CTB-50L17.10, IPO5, ILF3, UBR4, VARS1, STIP1, PPP5C, NOC2L, PDCD11, PARP1, KDM5C, DHFR, CNOT1, SLC16A1, AKT1S1,
HCFC1, ZNF768, NACC1, INCENP, ETF1, GANAB, PRRC2B, ATXN2L, NCAPG2, SENP3, FAM168B, IGF2BP1, CCT7, ACIN1, CD276, AMOT, PTPRS, FKBP4, NOP9, TCOF1, MMP15, PPIF, SPINDOC, EIF3B, RAD23B,
CBS, LRRC59, SMARCD1, RCC1, MCM2, CHD4, SRCAP, TRAP1, YBX1, TAOK2, LONP1, TNPO2, GTF3C1, CKAP5, UPF1, TIMELESS, UBQLN4, ICMT, CPSF7, SLC4A2, TRIM28, MDC1, PSMD3, KHSRP, RNF40,
PTBP1, SUPT6H, NOMO1, SCAF1, NONO, FANCI, ENTR1, SND1, AFG3L2, STRN4, KDM3B, HNRNPU, IPO7, UBA2, IRS4, NUP153, CARM1, NT5DC2, EIF4G1, POM121, PRCC, TRIP10, SSRP1, ZNF664, DYNC1H1,
MCM4, MYBL2, KPNB1, GATAD2A, HNRNPL, SF3B3, UBFD1, HIRA, INTS1, HNRNPA3, RCC2, FUBP3, MTOR, CTNNA1, PTMS, CLUH, ATP2A2, CHERP, CAD, GPR107, AHCY, CSNK1E, HDGF, CCT3, TTYH3,
CDC25A, U2AF2, ABL1, ARHGEF11, PRPF19, LMNB1, HYOU1, SREBF2, TOMM20, SAE1, LARP1, BAG6, DHX37, MAZ, EPOP, AP2B1, CS, RRP1B, MYBBP1A, PRKDC, EEF2, PKM, TRRAP, MCM3AP, EIF3C,
SLC1A5, CHAF1A, UBAP2L, SMC1A, CDK16, SMG5, DDB1, PTPA, BSG, SERBP1, CDC42BPB, PHKA1, RP6-24A23.6, LMNB2, INPPL1, HNRNPUL1, FBXL19, MFN2, IRAK1, NUP188, ATPAF1, SNRNP200, PGD, AP3D1, JPT2,
PRRC2A, GCN1, E2F1, TMEM63B, SMPD4, WDR5, TICRR, NFE2L1, ZMYND19, ANKRD52, SLC39A7, PACSIN3, UBA1, POLR2A, ZBTB12, CNOT3, VANGL2, PES1, DAG1, SETD1A, TAF15, FRAS1, DNAJC11, SMARCA4, NCAPD2

Gene set: Deafness X-linked 2
